Compounds and their targets, DrugCentral
Organism: Severe acute respiratory syndrome coronavirus 2 (2019-nCoV) (SARS-CoV-2)

bamlanivimab: Spike glycoprotein (S; mechanism of action; pKd 10.15; glycoprotein)
casirivimab: Spike glycoprotein (S; mechanism of action; pKd 10.34; glycoprotein)
dipyridamole: Replicase polyprotein 1ab (REP; inhibitor; pIC50 6.26; enzyme)
etesevimab: Spike glycoprotein (S; mechanism of action; pKd 8.19; glycoprotein)
heparin: Spike glycoprotein (S; pKd 10.14; glycoprotein)
heparin: Spike glycoprotein (S; pKd 10.14; unclassified)
imdevimab: Spike glycoprotein (S; mechanism of action; pKd 10.33; glycoprotein)
remdesivir: Replicase polyprotein 1ab (REP; inhibitor; mechanism of action; pEC50 8.52; enzyme)
